Organism: Canis lupus familiaris
Source: Gene Ontology annotations
Aspect: biological process
Evidence codes: IEA electronic annotation

Genes annotated directly: involved in, IEA (8):
- CAV3 (caveolin 3)
- FXYD1 (FXYD domain containing ion transport regulator 1)
- NEDD4L (NEDD4 like E3 ubiquitin protein ligase)
- PTPN3 (protein tyrosine phosphatase non-receptor type 3)
- RANGRF (RAN guanine nucleotide release factor)
- SCN5A (sodium voltage-gated channel alpha subunit 5)
- SNTA1 (syntrophin alpha 1)
- WNK1 (WNK lysine deficient protein kinase 1)

Further genes annotated to more specific terms (12):
FXYD3, FXYD6, OSR1, A0A8I3Q152, A0A8I3MJK1, FXYD7, FXYD2, SCN1B, COMMD1, FXYD4, STK39, ATP1B1

GO term: regulation of sodium ion transmembrane transport
Any process that modulates the frequency, rate or extent of sodium ion transmembrane transport.
Identifier: GO:1902305
Synonyms: regulation of sodium ion membrane transport
Parent terms: is a regulation of sodium ion transport; is a regulation of monoatomic cation transmembrane transport
Regulates: regulates sodium ion transmembrane transport
Child terms with annotated genes: negative regulation of sodium ion transmembrane transport (4); positive regulation of sodium ion transmembrane transport (10); regulation of sodium ion export across plasma membrane (9); regulation of sodium ion import across plasma membrane (1); regulation of sodium ion transmembrane transporter activity (2)
